primary ciliary dyskinesia 11
Homo sapiens, Alliance of Genome Resources disease annotations

A primary ciliary dyskinesia that is characterized by reduced exercise tolerance, chronic wet cough, recurrent respiratory infections, bronchiectasis, nasal symptoms, ear obstruction with consequent hearing problems, low weight, and short stature, and has material basis in homozygous or compound heterozygous mutation in the RSPH4A gene on chromosome 6q22.

Identifier: DOID:0110602
Synonyms: CILD11; primary ciliary dyskinesia 11, without situs inversus
Parent terms: is a primary ciliary dyskinesia
Evidence codes: IAGP association of genotype and phenotype

Associated genes (1):
- RSPH4A (radial spoke head component 4A): implicated, IAGP
